Organism: Homo sapiens
Source: Harmonizome dataset HMDB Metabolites of Enzymes
Set type: metabolite
Association: protein-metabolite associations by manual literature curation
Measurement: association by literature curation

Genes (34):
APOA4, CEL, LPL, CETP, PNPLA4, PNPLA3, MTTP, APOA5, CPT1A, LIPA, SLC27A1, MOGAT2, P4HB, PNLIPRP2, LIPF, LIPC, PNLIPRP1, PLB1, PNLIP, APOE, APOB, APOA1, MGLL, DGAT2, CPT1B,
MOGAT3, APOC3, LIPE, CES1, CD36, LIPG, MOGAT1, CPT2, DGAT1

Gene list: TG(24:1(15Z)/22:1(13Z)/22:5(4Z,7Z,10Z,13Z,16Z))
Link: http://www.hmdb.ca/metabolites/HMDB52133
